Organism: Sus scrofa
Source: Gene Ontology annotations
Aspect: biological process
Evidence codes: IBA biological aspect of ancestor; IEA electronic annotation; ISS sequence or structural similarity

Genes annotated directly (5):
- FLT1 (fms related receptor tyrosine kinase 1): involved in, IEA; IBA
- MAPKAPK2 (MAPK activated protein kinase 2): involved in, IBA; IEA
- NRP1 (neuropilin 1): involved in, IBA; IEA
- VEGFA: involved in, IBA; IEA; ISS
- VEGFC: involved in, IBA; IEA

Genes annotated directly: involved in, IEA (6):
HSPB1, KDR, MAPK14, PRKD2, PTK2B, SULF1

Genes annotated directly: involved in, IBA (4):
FLT4, PGF, VEGFB, VEGFD

Further genes annotated to more specific terms (3):
DAB2IP, SLC31A1, CLEC14A

GO term: vascular endothelial growth factor receptor signaling pathway
The series of molecular signals initiated by a ligand binding to a vascular endothelial growth factor receptor (VEGFR) on the surface of the target cell, and ending with the regulation of a downstream cellular process, e.g. transcription.
Identifier: GO:0048010
Synonyms: VEGF receptor signaling pathway; VEGF receptor signalling pathway; VEGFR signaling pathway
Parent terms: is a cell surface receptor protein tyrosine kinase signaling pathway
Child terms with annotated genes: vascular endothelial growth factor receptor-1 signaling pathway (1); vascular endothelial growth factor receptor-2 signaling pathway (5); vascular endothelial growth factor receptor-3 signaling pathway (1); positive regulation of endothelial cell chemotaxis by VEGF-activated vascular endothelial growth factor receptor signaling pathway (1)
